Organism: Drosophila melanogaster
Source: FlyBase gene groups

Members (17):
- aln (allnighter)
- CG12289 (uncharacterized protein)
- CG4041 (uncharacterized protein)
- CG5828 (uncharacterized protein)
- CG7335 (uncharacterized protein)
- CG8726 (uncharacterized protein)
- Hex-t1 (Hexokinase testis 1)
- Ilk (Integrin linked kinase)
- Madm (MLF1-adaptor molecule)
- Nipped-A (Nipped-A)
- Obsc (Obscurin)
- PAN3 (Poly(A) specific ribonuclease subunit PAN3)
- Sdr (Secreted decoy of InR)
- Sps1 (Selenophosphate synthetase 1)
- Stlk (Ste20-like kinase)
- trbl (tribbles)
- Wsck (wsck)

Gene group: Unclassified pseudokinases (PSEUK-U)
Identifier: FBgg0001808
Parent terms: subgroup of Pseudokinases (PSEUK)
